TUROFEXORATE ISOPROPYL
Homo sapiens, Probes & Drugs

Targets (6):
- AR (androgen receptor): cellular pActivity 5.0
- ESR1 (estrogen receptor 1): cellular pActivity 5.0
- NR1H4 (nuclear receptor subfamily 1 group H member 4): agonist, modulator; cellular pActivity 7.77; drug target
- NR3C1 (nuclear receptor subfamily 3 group C member 1): cellular pActivity 5.0
- NR3C2 (nuclear receptor subfamily 3 group C member 2): cellular pActivity 5.0
- PGR (progesterone receptor): cellular pActivity 5.0
